Disease: RDH5-related retinopathy
Species: Homo sapiens
Database: GenCC gene-disease validity submissions
Identifier: MONDO:0100443

Genes (1):
- RDH5 (retinol dehydrogenase 5): definitive (autosomal recessive, ClinGen) PMID:7544779 PMID:7836368
